# RO0317777-000

Organism: Homo sapiens
Source: Probes & Drugs

Targets (7):
- ATM (ATM serine/threonine kinase): inhibitor; biochemical pActivity 7.7
- GSK3A (glycogen synthase kinase 3 alpha): inhibitor; biochemical pActivity 6.46
- GSK3B (glycogen synthase kinase 3 beta): inhibitor; biochemical pActivity 6.4
- PIK3CA (phosphatidylinositol-4,5-bisphosphate 3-kinase catalytic subunit alpha): inhibitor; biochemical pActivity 6.61
- PRKACA (protein kinase cAMP-activated catalytic subunit alpha): biochemical pActivity 4.51
- PRKCB (protein kinase C beta): biochemical pActivity 6.33
- PRKCG (protein kinase C gamma): biochemical pActivity 6.33
